Organism: Danio rerio
Source: Alliance of Genome Resources curated wild-type expression
Aspect: zebrafish anatomy

Genes expressed here (3):
- cdh17 (cadherin 17, LI cadherin (liver-intestine)): (Adult, RT-PCR) PMID:21184241
- wt1a (WT1 transcription factor a): (Adult, RT-PCR) PMID:21184241
- etv4 (ETS variant transcription factor 4): (Adult, RT-PCR) PMID:21184241

Structure: mesonephric nephron
A branched nephron of the mature kidney.
Identifier: ZFA:0005592
Synonyms: stage IV nephron
Parent terms: is a anatomical entity; is a nephron
